# Proteins Involved in Alzheimer's Disease

Organism: Homo sapiens
Source: Enrichr library Elsevier Pathway Collection
Set type: genes taking part in a curated pathway
Resource: http://www.transgene.ru/disease-pathways/

Genes (130):
- A2M (alpha-2-macroglobulin)
- ABCA1 (ATP binding cassette subfamily A member 1)
- ABCB1 (ATP binding cassette subfamily B member 1)
- ACE (angiotensin I converting enzyme)
- ACHE (acetylcholinesterase (Yt blood group))
- ADAM10 (ADAM metallopeptidase domain 10)
- AGER (advanced glycosylation end-product specific receptor)
- AKT1 (AKT serine/threonine kinase 1)
- ALOX5 (arachidonate 5-lipoxygenase)
- APBA1 (amyloid beta precursor protein binding family A member 1)
- APBB1 (amyloid beta precursor protein binding family B member 1)
- APCS (amyloid P component, serum)
- APOA1 (apolipoprotein A1)
- APOE (apolipoprotein E)
- APP (amyloid beta precursor protein)
- AVP (arginine vasopressin)
- BACE1 (beta-secretase 1)
- BACE2 (beta-secretase 2)
- BCHE (butyrylcholinesterase)
- BCL2 (BCL2 apoptosis regulator)
- BDNF (brain derived neurotrophic factor)
- BECN1 (beclin 1)
- C1QA (complement C1q A chain)
- CAPN2 (calpain 2)
- CAST (calpastatin)
- CCL2 (C-C motif chemokine ligand 2)
- CCR5 (C-C motif chemokine receptor 5)
- CD40 (CD40 molecule)
- CD40LG (CD40 ligand)
- CD59 (CD59 molecule (CD59 blood group))
- CDK5 (cyclin dependent kinase 5)
- CDK5R1 (cyclin dependent kinase 5 regulatory subunit 1)
- CFL1 (cofilin 1)
- CHRM1 (cholinergic receptor muscarinic 1)
- CHRNA7 (cholinergic receptor nicotinic alpha 7 subunit)
- CLU (clusterin)
- CNTF (ciliary neurotrophic factor)
- CRH (corticotropin releasing hormone)
- CSF2 (colony stimulating factor 2)
- CST3 (cystatin C)
- CTNNB1 (catenin beta 1)
- CTSB (cathepsin B)
- CTSD (cathepsin D)
- DHCR24 (24-dehydrocholesterol reductase)
- DYRK1A (dual specificity tyrosine phosphorylation regulated kinase 1A)
- EGR1 (early growth response 1)
- F2 (coagulation factor II, thrombin)
- FAS (Fas cell surface death receptor)
- FOXO3 (forkhead box O3)
- FPR2 (formyl peptide receptor 2)
- FYN (FYN proto-oncogene, Src family tyrosine kinase)
- GAPDH (glyceraldehyde-3-phosphate dehydrogenase)
- GRIN2A (glutamate ionotropic receptor NMDA type subunit 2A)
- GRIN2B (glutamate ionotropic receptor NMDA type subunit 2B)
- GRIN2C (glutamate ionotropic receptor NMDA type subunit 2C)
- GRIN3A (glutamate ionotropic receptor NMDA type subunit 3A)
- GSK3A (glycogen synthase kinase 3 alpha)
- GSK3B (glycogen synthase kinase 3 beta)
- HMGCR (3-hydroxy-3-methylglutaryl-CoA reductase)
- HSD17B10 (hydroxysteroid 17-beta dehydrogenase 10)
- HSPB1 (heat shock protein family B (small) member 1)
- HTR4 (5-hydroxytryptamine receptor 4)
- IDE (insulin degrading enzyme)
- IGF1 (insulin like growth factor 1)
- IL10 (interleukin 10)
- IL1B (interleukin 1 beta)
- IL6 (interleukin 6)
- INS (insulin)
- JUN (Jun proto-oncogene, AP-1 transcription factor subunit)
- KCNIP3 (potassium voltage-gated channel interacting protein 3)
- KLK6 (kallikrein related peptidase 6)
- LDLR (low density lipoprotein receptor)
- LEP (leptin)
- LIMK1 (LIM domain kinase 1)
- LPL (lipoprotein lipase)
- LRP1 (LDL receptor related protein 1)
- LRP2 (LDL receptor related protein 2)
- MAP2 (microtubule associated protein 2)
- MAPK14 (mitogen-activated protein kinase 14)
- MAPK8 (mitogen-activated protein kinase 8)
- MAPT (microtubule associated protein tau)
- MIF (macrophage migration inhibitory factor)
- MME (membrane metalloendopeptidase)
- MMP3 (matrix metallopeptidase 3)
- MMP9 (matrix metallopeptidase 9)
- MPO (myeloperoxidase)
- MT3 (metallothionein 3)
- MTOR (mechanistic target of rapamycin kinase)
- MYOCD (myocardin)
- NAE1 (NEDD8 activating enzyme E1 subunit 1)
- NCSTN (nicastrin)
- NGF (nerve growth factor)
- NGFR (nerve growth factor receptor)
- NOS1 (nitric oxide synthase 1)
- NOS2 (nitric oxide synthase 2)
- NOS3 (nitric oxide synthase 3)
- NOTCH1 (notch receptor 1)
- NOTCH3 (notch receptor 3)
- NOTCH4 (notch receptor 4)
- NPY (neuropeptide Y)
- OXT (oxytocin/neurophysin I prepropeptide)
- PIN1 (peptidylprolyl cis/trans isomerase, NIMA-interacting 1)
- PLAT (plasminogen activator, tissue type)
- PLG (plasminogen)
- PPARG (peroxisome proliferator activated receptor gamma)
- PRNP (prion protein (Kanno blood group))
- PSEN1 (presenilin 1)
- PSEN2 (presenilin 2)
- PTGER2 (prostaglandin E receptor 2)
- PTGS2 (prostaglandin-endoperoxide synthase 2)
- RELN (reelin)
- RTN3 (reticulon 3)
- RYR3 (ryanodine receptor 3)
- S100B (S100 calcium binding protein B)
- SERPINA3 (serpin family A member 3)
- SIRT1 (sirtuin 1)
- SNCA (synuclein alpha)
- SOD2 (superoxide dismutase 2)
- SORL1 (sortilin related receptor 1)
- SRC (SRC proto-oncogene, non-receptor tyrosine kinase)
- SRF (serum response factor)
- SST (somatostatin)
- TGFB1 (transforming growth factor beta 1)
- TGM2 (transglutaminase 2)
- TNF (tumor necrosis factor)
- TP53 (tumor protein p53)
- TRADD (TNFRSF1A associated via death domain)
- TTR (transthyretin)
- UBQLN1 (ubiquilin 1)
- VLDLR (very low density lipoprotein receptor)
